Su(z)12
Drosophila melanogaster, GTRD 18.06

Method: at least one ChIP-seq meta-cluster of the factor in the promoter, -1000 to +100 bp from the transcription start site

Bound genes (2084):
14-3-3zeta, a, ab, abd-A, Abd-B, Abl, Ac13E, Ac76E, Acbp1, AcCoAS, Ace, acs, Act5C, Acyp2, Adhr, AdipoR, Adk2, Ae2, AGO2, Agpat4, AIMP1, Ald1, Aldh-III, Alg1, Alg9,
Alh, alien, Alp1, Alp12, alph, alpha-Est2, alpha-Est3, alpha-Est9, alpha-Man-Ia, alpha-Man-IIb, alphaTub84B, AMPdeam, AMPKalpha, ana, ana3, Ankle2, Ant2, Antp, AnxB11, AnxB9, aop, aos, ap, Apc, app,
Aprt, apt, Apt1, AQP, ara, aralar1, Arc1, Arfrp1, Argk1, Arl4, arr, Art1, aru, Asator, asRNA:bsAS, asRNA:CR43257, asRNA:CR43425, asRNA:CR43629, asRNA:CR43833, asRNA:CR43875, asRNA:CR43933, asRNA:CR44367, asRNA:CR44386, asRNA:CR44962, asRNA:CR44982,
asRNA:CR44989, asRNA:CR44996, asRNA:CR45121, asRNA:CR45135, asRNA:CR45143, asRNA:CR45163, asRNA:CR45305, asRNA:CR45341, asRNA:CR45611, asRNA:CR45612, asRNA:CR45621, asRNA:CR45891, asRNA:CR45895, asRNA:CR46082, asRNA:CR46262, asRNA:CR46263, ast, Asx, Atet, Atf3, Atg8a, Atox1, ATP6AP2, ATP8A, Atpalpha,
ATPCL, ATPsynbeta, ATPsynC, ATPsynCF6, ATPsynD, ATPsyndelta, Atxn7, aus, ave, Awh, Axs, B-H1, B-H2, B4, B52, bab2, Bacc, Baldspot, bark, bbg, bbx, BCL7-like, bdg, be, beat-Ia,
beat-IIIc, ben, Best1, Best2, beta-Man, betaCOP, betaTub56D, betaTub97EF, bi, Bin1, bin3, bip1, Blimp-1, bmm, bnl, boca, BORCS6, bowl, brat, brk, Bruce, brwl, BTBD9, btd, Btk,
btsz, bug, Bulli, bun, Bx, Bx42, by, byn, bys, c(3)G, c12.1, c12.2, C15, C1GalTA, C3G, cact, cad, Cad86C, Cad87A, Cad96Ca, Cad99C, Cadps, CAH3, CalpA, Calr,
Cam, Cand1, Cap-H2, Caper, caps, capu, caup, caz, cbt, Ccdc114, Ccdc85, CCT5, CD98hc, Cdc14, Cdep, cdi, ced-6, CenG1A, Cftr, CG10005, CG10011, CG10026, CG10098, CG10139, CG10147,
CG10211, CG10237, CG10283, CG10286, CG10353, CG10405, CG10417, CG10444, CG10467, CG10527, CG10581, CG10602, CG10657, CG10731, CG10939, CG10973, CG11030, CG11034, CG1105, CG11069, CG11076, CG11085, CG11145, CG11180, CG11241,
CG11247, CG11342, CG11353, CG11360, CG11367, CG1146, CG11523, CG11537, CG11597, CG11601, CG11608, CG11658, CG11686, CG11714, CG11788, CG11815, CG11828, CG11883, CG12128, CG12155, CG12290, CG12541, CG12560, CG12708, CG12730,
CG12768, CG12769, CG12818, CG12863, CG12929, CG12974, CG12991, CG13004, CG13085, CG13086, CG13088, CG13096, CG13204, CG13252, CG13300, CG13380, CG13484, CG13506, CG13631, CG13654, CG13698, CG13784, CG13893, CG13896, CG13912,
CG13917, CG13954, CG1416, CG14200, CG14207, CG14223, CG14244, CG14253, CG14304, CG14322, CG14326, CG14440, CG14441, CG14450, CG14478, CG14505, CG14535, CG14664, CG14710, CG14757, CG14762, CG14764, CG14830, CG14879, CG14965,
CG14968, CG14984, CG14990, CG15025, CG1504, CG15083, CG15098, CG15365, CG15404, CG15445, CG15465, CG15528, CG15561, CG15611, CG15628, CG15717, CG1572, CG15822, CG1607, CG1622, CG1671, CG16717, CG1677, CG16799, CG16903,
CG16972, CG17068, CG17124, CG17292, CG17385, CG17490, CG17544, CG17625, CG1764, CG17646, CG17681, CG17746, CG17834, CG1806, CG1812, CG18135, CG18259, CG18661, CG1888, CG1965, CG2059, CG2246, CG2604, CG2641, CG2852,
CG2865, CG2887, CG2906, CG2909, CG2991, CG30015, CG30020, CG30022, CG30089, CG30105, CG30122, CG30159, CG3036, CG3038, CG30440, CG31021, CG31038, CG31041, CG31075, CG31121, CG31141, CG31145, CG31176, CG31211, CG31279,
CG31436, CG31493, CG31510, CG31522, CG31626, CG31637, CG31674, CG31678, CG31715, CG31808, CG31869, CG31998, CG31999, CG32066, CG32091, CG32100, CG32137, CG32161, CG32264, CG32276, CG32301, CG32313, CG32369, CG32473, CG32486,
CG3253, CG32576, CG32647, CG32700, CG32767, CG32982, CG3309, CG33111, CG33120, CG33144, CG33169, CG33170, CG33298, CG33453, CG33523, CG33632, CG33635, CG33947, CG34021, CG3407, CG34112, CG34140, CG34150, CG34164, CG34253,
CG34299, CG34347, CG34417, CG3625, CG3626, CG3638, CG3655, CG3726, CG3735, CG3776, CG3842, CG3862, CG3902, CG3909, CG3961, CG40045, CG4036, CG4049, CG41099, CG41128, CG4174, CG42238, CG42240, CG42245, CG42258,
CG42327, CG42342, CG42353, CG4238, CG42394, CG42496, CG42497, CG42524, CG42542, CG42663, CG4267, CG42673, CG42674, CG42699, CG42724, CG42747, CG42748, CG42788, CG42806, CG43103, CG43192, CG43246, CG4328, CG43658, CG43759,
CG43861, CG43954, CG44325, CG4456, CG44774, CG45045, CG45092, CG45263, CG4596, CG4627, CG46306, CG46309, CG46310, CG46311, CG46319, CG46321, CG46339, CG4678, CG4733, CG4766, CG4949, CG4995, CG5004, CG5013, CG5087,
CG5112, CG5151, CG5273, CG5355, CG5381, CG5439, CG5445, CG5455, CG5510, CG5515, CG5674, CG5676, CG5708, CG5715, CG5828, CG5853, CG5916, CG5946, CG5953, CG6023, CG6040, CG6073, CG6094, CG6154, CG6178,
CG6231, CG6287, CG6310, CG6333, CG6340, CG6420, CG6465, CG6592, CG6770, CG6785, CG6788, CG6833, CG6847, CG6908, CG6928, CG6959, CG6966, CG7029, CG7120, CG7139, CG7227, CG7408, CG7484, CG7656, CG7744,
CG7849, CG7884, CG7920, CG7966, CG7985, CG8001, CG8003, CG8034, CG8036, CG8173, CG8176, CG8249, CG8366, CG8547, CG8611, CG8617, CG8671, CG8839, CG8861, CG8908, CG8950, CG9003, CG9008, CG9016, CG9107,
CG9154, CG9171, CG9175, CG9213, CG9328, CG9331, CG9338, CG9674, CG9705, CG9743, CG9815, CG9896, CG9915, CG9921, CG9932, CG9945, Chc, Chchd3, Chd64, CheA56a, CheB93b, cher, CHES-1-like, chico, chinmo,
chk, CHKov1, Chpf, chrb, Chsy, Cht2, cib, cindr, Cip4, Cipc, Ciz1, ckd, CkIalpha, CkIIalpha, CkIIbeta, ckn, Clic, CLIP-190, Cln7, ClpP, cm, cnc, cnn, Cnot4, Cnx14D,
comm, comm2, cora, corn, Cortactin, corto, COX7AL2, COX7C, COX8, cpa, cpo, Cpr49Ac, Cpsf160, CR33222, CR44003, CR45716, crb, crc, CrebA, CrebB, CRIF, croc, crp, Csp, ct,
ctp, Ctr9, ctrip, CtsL4, cu, cue, Cul3, cv-2, cv-c, cwo, CycA, CycB, CycD, CYLD, Cyp1, Cyp4e2, Cyp6a20, Cyp6a9, Cyp9c1, Cyt-c-d, D, D2hgdh, Dab, dac, dachs,
Dad, dally, dan, dap, dar1, Daxx, dbr, DCTN4-p62, Deaf1, Delta, Der-1, Desat1, Df31, Dfd, dgt3, Diap1, Diap2, Dic1, Dif, dikar, disco, disco-r, dl, Dlc90F, dlg1,
Dll, dlp, Dmtn, dnc, dnr1, dnt, Doc1, Doc3, DopEcR, Dp, Dp1, Dpm3, dpp, dpr1, dpr2, dpy, Dr, Drak, Drat, Drgx, drl, drm, drn, drongo, drpr,
Drsl6, ds, Dscam1, Dsp1, dsx, DUBAI, Duox, Dus2, dve, Dyrk2, Dyrk3, dysf, E(bx), E(spl)m3-HLH, E23, E5, eas, east, ec, Echs1, EcR, ed, Edc3, edl, EDTP,
eEF1alpha1, eEF2, Efa6, eg, egr, Eh, Ehbp1, eIF3l, eIF4E1, eIF4G1, eIF4G2, Eip63E, Eip74EF, Eip75B, Eip78C, elav, elB, elm, EloB, Elp6, emc, EMC1, EMC5, ems, en,
ena, EndoGI, enok, Enoph, Epg5, Eph, eRF1, eRF3, erm, Est-Q, Esyt2, ex, exex, Exn, exu, ey, eya, eyg, fabp, fal, FAM21, Fas1, Fas2, Fas3, FASN1,
Fatp1, Fatp3, fax, FBgn0001981, FBgn0003888, FBgn0014002, FBgn0015393, FBgn0025683, FBgn0028993, FBgn0030170, FBgn0033075, FBgn0033356, FBgn0035416, FBgn0036125, FBgn0036660, FBgn0037636, FBgn0037645, FBgn0038421, FBgn0039959, FBgn0050497, FBgn0053199, FBgn0058178, FBgn0259700, FBgn0259979, FBgn0260441,
FBgn0261014, FBgn0261353, FBgn0261381, FBgn0264751, FBgn0265191, FBgn0265434, FBgn0266526, FBgn0284250, fbp, Fbxl4, Fbxl7, fd102C, fd96Cb, Fdh, Fem-1, FER, Fer1HCH, Fer2LCH, Fhos, Fibp, Fili, Fim, Fis1, fj, Fkbp14,
fkh, flw, fng, fok, for, form3, foxo, fra, fray, Frl, frtz, fs(1)h, ftz-f1, Fuca, Fur1, fus, fw, fwd, fz, fz2, fz3, g, G9a, Gadd45, galectin,
galla-1, Galphai, Gapdh2, Gapvd1, Gbeta13F, Gbs-70E, GCC185, Gclm, gcm, gcm2, Gdap2, Gdh, Gdi, GEFmeso, gek, geko, gem, GILT1, Gip, Girdin, gl, GlcAT-P, GlcAT-S, glec, Gli,
glob1, GLS, Glut1, Glut4EF, Glyp, Gmap, Gnpat, goe, gol, Got2, Gp150, Gpat4, Gpdh1, gpp, Gprk1, Grip71, grn, grnd, gro, grp, grsm, gsb, gsb-n, Gsc, GstD1,
GstE1, GstE10, GstE11, GstE12, GstE3, GstS1, GstT4, gukh, gus, Gycbeta100B, Gyf, H15, haf, hang, hbn, hdly, hdm, heca, heph, Herp, Hers, hfp, HGTX, hh, hid,
Hil, Hipk, His3.3B, HLH54F, HmgZ, Hml, HnRNP-K, how, Hph, hppy, Hr3, Hr39, Hr4, Hr78, Hrb87F, Hrb98DE, hrg, Hrs, hry, Hs6st, Hsc70-3, Hsc70-4, Hsp22, Hsp60A, Hsp67Bc,
Hsp70Ba, Hsp83, hth, hts, hyd, hyx, ics, Idgf2, Idh, Ih, IKKbeta, IKKepsilon, Ilp5, imd, Imp, ImpL2, inaE, Indy, Inos, InR, insc, IntS4, IntS6, inv, Invadolysin,
Inx2, Inx3, IP3K1, Ip6k, iPLA2-VIA, Ir60b, Irc, Ire1, Irk1, Irk3, IRSp53, ITP, Itpr, jar, Jarid2, Jasper, jbug, jdp, Jheh2, JhI-21, jim, jing, Jon65Ai, Josd, Jra,
jumu, Jupiter, jvl, kay, Kdm2, Kdm3, kek1, kek4, kek5, ken, Khc-73, kibra, kis, klar, klg, KLHL18, Klp31E, Klp98A, klu, kmr, kn, kni, KP78a, KP78b, Kpc1,
Kpc2, Kr, Kr-h2, kra, Krn, KrT95D, ksh, kst, ktub, kud, kug, kuz, l(1)10Bb, l(1)G0196, l(1)G0320, l(1)G0469, l(2)03659, l(2)k09848, l(3)73Ah, l(3)neo38, lab, Lac, lace, lama, Lamp1,
LanA, LanB1, LanB2, Lasp, lawc, lbe, lbk, lbl, Lcp2, Lcp3, Letm1, levy, lili, lilli, Lim1, Lim3, lin-28, lmgA, lmgB, Lmpt, lncRNA:bxd, lncRNA:CR31044, lncRNA:CR32111, lncRNA:CR32582, lncRNA:CR33963,
lncRNA:CR33987, lncRNA:CR34044, lncRNA:CR42549, lncRNA:CR42646, lncRNA:CR42746, lncRNA:CR43126, lncRNA:CR43130, lncRNA:CR43256, lncRNA:CR43314, lncRNA:CR43431, lncRNA:CR43493, lncRNA:CR43498, lncRNA:CR43644, lncRNA:CR43650, lncRNA:CR43654, lncRNA:CR43686, lncRNA:CR43837, lncRNA:CR43900, lncRNA:CR43918, lncRNA:CR43945, lncRNA:CR43970, lncRNA:CR43995, lncRNA:CR44016, lncRNA:CR44032, lncRNA:CR44056,
lncRNA:CR44146, lncRNA:CR44149, lncRNA:CR44172, lncRNA:CR44178, lncRNA:CR44206, lncRNA:CR44299, lncRNA:CR44334, lncRNA:CR44339, lncRNA:CR44392, lncRNA:CR44440, lncRNA:CR44498, lncRNA:CR44499, lncRNA:CR44556, lncRNA:CR44589, lncRNA:CR44593, lncRNA:CR44667, lncRNA:CR44727, lncRNA:CR44733, lncRNA:CR44758, lncRNA:CR44759, lncRNA:CR44762, lncRNA:CR44763, lncRNA:CR44773, lncRNA:CR44805, lncRNA:CR44842,
lncRNA:CR44867, lncRNA:CR44868, lncRNA:CR44904, lncRNA:CR44905, lncRNA:CR44933, lncRNA:CR44938, lncRNA:CR44945, lncRNA:CR44974, lncRNA:CR44994, lncRNA:CR44999, lncRNA:CR45055, lncRNA:CR45165, lncRNA:CR45183, lncRNA:CR45212, lncRNA:CR45265, lncRNA:CR45267, lncRNA:CR45311, lncRNA:CR45352, lncRNA:CR45364, lncRNA:CR45433, lncRNA:CR45463, lncRNA:CR45474, lncRNA:CR45478, lncRNA:CR45530, lncRNA:CR45559,
lncRNA:CR45582, lncRNA:CR45609, lncRNA:CR45610, lncRNA:CR45637, lncRNA:CR45640, lncRNA:CR45650, lncRNA:CR45660, lncRNA:CR45668, lncRNA:CR45700, lncRNA:CR45755, lncRNA:CR45793, lncRNA:CR45805, lncRNA:CR45911, lncRNA:CR45939, lncRNA:CR45962, lncRNA:CR45971, lncRNA:CR46006, lncRNA:CR46009, lncRNA:CR46075, lncRNA:CR46204, lncRNA:CR46229, lncRNA:CR46257, lncRNA:CR46258, lncRNA:CR46336, lncRNA:Hsromega,
lncRNA:iab8, lobo, loj, lola, LPCAT, Lpin, LpR1, LpR2, lqf, Lrch, LRP1, LRR, Lrr47, Lrrk, Lsd-2, luna, lute, LysB, lz, mab-21, mad2, Maf1, mahe, mam, mamo,
Manf, Map205, MAPk-Ak2, Mapmodulin, Mau2, mbc, mbl, Mbs, mbt, Mcm2, Mcm5, MCU, Mdh1, me31B, MED10, MED25, MED26, MED27, MED7, Mef2, mei-W68, Meics, melt, Meltrin, Men,
MEP-1, MESK2, MESR4, mew, mfas, Mfe2, mfr, MFS10, mgl, Mgstl, Mic26-27, Mical, mid, miple2, mir-2493, mir-2496, mir-303, mir-34, mir-4949, mir-4968, mir-4974, mir-4978, mir-4981, mir-4985, mir-9373,
mir-9374, mir-982, mir-986, mirr, Mkp, Mkp3, mld, mlt, Mmp2, mnb, MnM, Mnr, Mnt, Mob2, Mocs1, modSP, Moe, mol, Mondo, moody, Mov10, MP1, Mpcp2, Mrm2, Mrp4,
mRpL13, mRpL47, mRpS26, mRpS6, msi, Msp300, mspo, MsrA, Mtch, mtd, mtgo, mthl10, mthl14, mthl15, mthl2, mthl5, mub, Mur11Da, mura, Mvb12, Mvl, mwh, Myc, Myd88, myo,
Myo10A, Myo31DF, MYPT-75D, mys, N, Nadk1a, nahoda, nan, Naprt, Naxe, Ncc69, nclb, ND-B14.5B, ND-B17, ND-SGDH, Ndfip, Nedd4, nej, NELF-B, nemy, Neos, Nep2, NetA, NetB, neur,
NFAT, Nhe2, NijA, NK7.1, nkd, nmo, Nnf1a, Noa36, noc, nonA, Nost, Not1, Npc1a, Npc2a, Nrg, Nrt, nrv1, nrv2, Nrx-IV, Nt5a, Nt5c, Ntan1, Ntf-2, NTPase, Nuak,
nub, nudC, nuf, numb, Nup58, Nup93-1, Nup98-96, Nxf3, nxf4, oaf, Oatp30B, Oatp74D, Obp99b, obst-B, oc, Oda, odd, Ogdh, ogre, olf413, opa, Optix, Orct, Oseg2, osi,
Osi24, osp, otk, otk2, otp, ovo, oys, p120ctn, p130CAS, p38a, p38b, p53, P58IPK, pAbp, Pak3, Pal1, PAN2, PAN3, par-1, Parg, path, Pax, pb, pcs, Pcyt1,
PDCD-5, Pdcd4, Pde11, Pde8, pdgy, Pdk1, pdm2, pdm3, Pdp, Pdss2, peb, Pep, pes, Pex1, Pfrx, Pgant5, Pgant9, Pgk, PGRP-LA, PGRP-LC, PGRP-LF, ph-p, PH4alphaEFB, PhKgamma, phtf,
Pi3K92E, pic, pico, Piezo, PIG-K, PIG-L, pim, Pino, pippin, Pits, pk, Pka-C1, Pka-R2, pkaap, PKD, Pkn, PlexB, Pli, Plp, plu, plum, Pnn, pnr, pnt, pod1,
PolE1, Polr2H, Pop2, Pop4, pot, Poxm, Poxn, Ppa, Ppcdc, PPP4R2r, prage, PRAS40, prd, Prestin, PRL-1, promL, pros, Prosalpha3, Prosalpha6, Prosalpha7, Prosap, Prosbeta7, Prp16, Prps, Prx2,
ps, Psa, Psc, Psf1, Psf3, psidin, pst, ptc, Pten, Ptp10D, Ptp4E, Ptx1, pum, Pvf1, Pvr, pxb, pyd, pyr, pzg, qsm, r2d2, Rab10, Rab18, Rab30, Rab32,
Rab39, Rabex-5, Rac2, Rad23, Rala, RapGAP1, ras, Ras64B, raskol, rau, raw, Rbbp5, Rbfox1, Rcd2, Rchy1, rdgB, rdgBbeta, rdog, Reck, RecQ5, REG, Reg-5, Regnase-1, REPTOR, retn,
rg, Rgl, rgn, rhea, rho, RhoGAP19D, RhoGAP68F, RhoGAP71E, RhoGAP93B, RhoGEF64C, RhoL, RhoU, Rme-8, rn, RN-tre, RNASEK, RNaseMRP:RNA, Rnf11, RnpS1, ro, robo2, Roc1a, rogdi, Rok, rols,
Rop, roq, RPA1, RpL10, RpL10Ab, RpL11, RpL15, RpL18, RpL18A, RpL19, RpL26, RpL27, RpL29, RpL31, RpL35, RpL37A, RpL38, RpL5, RpL7-like, Rpn6, rpr, RpS10a, RpS18, RpS19a, RpS2,
RpS28b, RpS29, RpS3A, RpS6, RpS9, rst, Rtel1, Rtf1, Rtnl1, Rubicon, rumi, run, rut, S, S6KL, Sac1, salm, salr, SamDC, Samuel, sano, Sap47, Sar1, Sardh, Sarm,
sba, sbb, Sc2, SC35, sca, SCaMC, Scgalpha, Scr, scra, scrib, Scsalpha1, ScsbetaA, scyl, sd, Sdb, sdk, sdt, sea, Sec13, Sec61alpha, Sec61beta, Sec63, Sec8, SecS, sei,
SelG, Sema1a, Sema2b, Sema5c, sens-2, Septin4, Ser, Serinc, sesB, Sesn, Sf3a1, sfl, Sfmbt, Sfp26Ad, Sfxn1-3, Sfxn2, Sgf29, sgl, shd, shep, shg, shi, Shmt, shn, shot,
Shrm, sick, side-V, side-VII, Sik3, simj, Sin1, Sirup, siz, Sk1, skd, SKIP, SkpB, sktl, sky, SLC5A11, slgA, Slh, sli, Slmap, sloth1, sloth2, slow, slp1, slp2,
slv, smal, smash, SMC5, smg, Smg5, smp-30, Smurf, Smyd4-3, Smyd4-4, sn, sna, snama, SNF4Agamma, sno, Snoo, snoRNA:185, snoRNA:hts-a, snoRNA:Me18S-C1366, snoRNA:Me18S-C1968, snoRNA:Me18S-C419, snoRNA:Me28S-A1322, snoRNA:Me28S-A774a, snoRNA:Me28S-A774b, snoRNA:Me28S-C2645a,
snoRNA:Me28S-C2645b, snoRNA:Me28S-C2645c, snoRNA:Me28S-C3227a, snoRNA:Me28S-C3227b, snoRNA:Me28S-G3081a, snoRNA:Me28S-G3253, snoRNA:Me28S-U1848, snoRNA:Or-aca2, snoRNA:Psi18S-1275, snoRNA:Psi18S-176, snoRNA:Psi18S-920, snoRNA:Psi28S-2444, snoRNA:Psi28S-3342, snoRNA:SC35-b, snRNA:7SKa, snRNA:U1:21D, snRNA:U1:95Ca, snRNA:U2:34ABb, snRNA:U4:39B, snRNA:U5:63BC, snRNP-U1-C, sns, Snx27, so, sob,
Sobp, Socs16D, Socs36E, Sod3, sog, solo, sowah, Sox102F, Sox21b, SoxN, Sp1, SP1173, Sp7, Spag1, Spc25, spdi, SpdS, spen, spg, spir, Spn, Spn42Da, Spn77Ba, Spn88Ea, Spn88Eb,
spri, sprt, Sps2, sqh, Sqor, squ, sr, sra, srp, Srp14, ss, ssp2, SsRbeta, stan, Stat92E, step, stet, Sting, stl, stv, stx, sty, Su(var)2-HP2, su(w[a]), Su(z)2,
Sulf1, Sumo, sut1, sv, Svil, svp, SWIP, Swip-1, sxc, Syn1, Syp, Syx17, Syx7, T48, tacc, TAF1B, TAF1C-like, Taf7, Taf8, tai, Tailor, tal-1A, tal-2A, tal-3A, tal-AA,
Taldo, Tango5, Tango8, tant, tapas, tara, Targ1, Targ2, tay, TBC1D23, TBPH, Tdrd3, tefu, tei, Ten-a, Ten-m, Tep2, Tep3, Tep4, Tet, tey, TfIIS, tgo, Thor, Tie,
Tim10, Tim17a2, Tim17b, Tim17b1, Timp, tin, tinc, tio, Tis11, tko, tkv, Tl, Tlk, TM9SF3, Tmem131, Tmem18, Tmem214, Tmhs, tna, Tob, toc, Toll-6, Toll-7, Tollo, Tom,
Tom7, Top1, Top2, tou, toy, Tpi, Tpr2, Tpst, trbl, Tret1-1, Trf2, trh, Trim9, Trl, trn, tRNA:Ala-AGC-2-11, tRNA:Ala-AGC-2-8, tRNA:Ala-TGC-1-1, tRNA:Ala-TGC-2-1, tRNA:Arg-ACG-1-1, tRNA:Arg-ACG-1-3, tRNA:Arg-ACG-1-4, tRNA:Arg-CCT-1-2, tRNA:Arg-CCT-1-3, tRNA:Arg-TCG-2-4,
tRNA:Arg-TCT-1-1, tRNA:Asn-GTT-1-10, tRNA:Asn-GTT-1-7, tRNA:Asn-GTT-1-8, tRNA:Asp-GTC-1-4, tRNA:Asp-GTC-1-5, tRNA:Asp-GTC-2-1, tRNA:Cys-GCA-1-3, tRNA:Gln-CTG-2-4, tRNA:Gln-CTG-3-1, tRNA:Gln-TTG-1-2, tRNA:Gln-TTG-1-3, tRNA:Glu-CTC-2-2, tRNA:Glu-CTC-2-3, tRNA:Glu-TTC-1-4, tRNA:Glu-TTC-1-5, tRNA:Glu-TTC-1-6, tRNA:Gly-GCC-1-13, tRNA:Gly-GCC-1-3, tRNA:Gly-TCC-1-2, tRNA:His-GTG-1-4, tRNA:His-GTG-2-1Psi, tRNA:Ile-AAT-1-3, tRNA:Ile-AAT-1-4, tRNA:Ile-AAT-1-5,
tRNA:Ile-AAT-1-6, tRNA:Ile-TAT-1-1, tRNA:Ile-TAT-1-2, tRNA:iMet-CAT-1-4, tRNA:iMet-CAT-1-5, tRNA:Leu-CAA-2-1, tRNA:Leu-CAA-2-3, tRNA:Leu-TAG-1-1, tRNA:Leu-TAG-1-2, tRNA:Lys-CTT-1-12, tRNA:Lys-CTT-1-5, tRNA:Lys-CTT-2-1Psi, tRNA:Lys-TTT-2-1, tRNA:Met-CAT-1-1, tRNA:Phe-GAA-1-4, tRNA:Phe-GAA-1-5, tRNA:Pro-AGG-1-1, tRNA:Pro-AGG-1-2, tRNA:Pro-AGG-1-3, tRNA:Pro-AGG-1-4, tRNA:Pro-CGG-2-3, tRNA:Pro-TGG-1-1, tRNA:Ser-AGA-2-4, tRNA:Ser-CGA-1-4, tRNA:Ser-TGA-1-1,
tRNA:Ser-TGA-2-1, tRNA:Thr-AGT-1-4, tRNA:Thr-AGT-1-7, tRNA:Thr-CGT-1-2, tRNA:Thr-CGT-1-3, tRNA:Thr-TGT-2-1, tRNA:Thr-TGT-2-3, tRNA:Trp-CCA-2-1, tRNA:Trp-CCA-2-2, tRNA:Trp-CCA-2-6, tRNA:Tyr-GTA-1-4, tRNA:Tyr-GTA-1-5, tRNA:Tyr-GTA-1-7, tRNA:Tyr-GTA-1-8, tRNA:Val-AAC-2-1, tRNA:Val-AAC-2-2, tRNA:Val-AAC-2-4, tRNA:Val-CAC-2-6, trol, Trp1, Trpm, Trx2, Trxr1, Try29F, Tsp42Ea,
Tsp42Ed, Tsp42Ee, Tsp42Ef, Tsp42El, Tsp66E, tsr, Ttc7, ttk, TTLL4A, TTLL5, tud, tun, tup, tutl, tweek, twi, tws, twz, U2A, Ubc6, Ubi-p5E, Ubi-p63E, Ubqn, Ubx, Uch-L5,
Ufd4, Ugt302C1, Ugt316A1, Ugt36D1, Ugt50B3, Uhg1, Uhg3, Uhg5, unc, Unc-115a, unc-4, unc-5, Unc-76, unk, unpg, Unr, UQCR-11, UQCR-Q, ush, Usp12-46, Usp2, Utx, uzip, Vamp7, vari,
vas, vers, vg, Vha100-2, Vha13, Vha16-1, Vha68-2, VhaM9.7-b, VhaPPA1-1, vig2, Vinc, vir-1, vkg, vlc, vn, Vps13D, Vps33B, Vps39, Vps8, vri, Vsx1, Vsx2, vvl, wap, wb,
wbl, wcy, wde, wdp, Wdr62, Wdr92, wech, wg, wgn, whd, wit, wmd, wnd, Wnt5, wol, wrd, wun, wun2, XRCC1, Xrp1, Yeti, yki, Ykt6, Ypel, yrt,
yuri, Zcchc7, Zdhhc8, zfh2, Zip102B, Ziz, ZnT41F, ZnT63C, zormin
